# AURKA human kinase ARCHS4 coexpression

Organism: Homo sapiens
Source: Enrichr library ARCHS4 Kinases Coexp
Set type: genes whose expression correlates most with the named gene across public RNA-seq samples
Resource: http://amp.pharm.mssm.edu/archs4

Genes (299):
ACCSL, ACTL8, ADAD1, AHCY, ANLN, ARB2BP, ARHGAP11A, ARL6IP1, ASPM, ASTL, AURKB, BARD1, BCL2L10, BIRC5, BMP15, BMP6, BOD1, BRCA2, BTG4, BUB1, BUB1B, BUB3, C11orf40, C19orf67, CCDC15,
CCNA2, CCNB1, CCNB2, CCNB3, CCNF, CCNP, CCT3, CCT4, CCT5, CCT6A, CCT7, CCZ1, CDC20, CDC25A, CDC25C, CDC6, CDCA2, CDCA3, CDCA4, CDCA5, CDCA8, CDK1, CDK7, CDKN3, CENPA,
CENPE, CENPI, CENPN, CENPO, CENPU, CEP55, CFAP58, CHAF1A, CHEK1, CIP2A, CKAP2, CKAP2L, CKAP5, CKS1B, CKS2, CSE1L, CTNNAL1, DCDC2, DDIAS, DDX43, DEPDC1, DEPDC1B, DEPDC7, DIAPH3, DKC1,
DLGAP5, DMRTB1, DNAJC9, DNMT1, DPPA3, DPPA3P2, DPPA5, EBLN1, ECT2, EIF4E1B, ERCC6L, ESCO2, ESPL1, ESRP1, EXO1, EZHIP, FAM13A, FAM220A, FAM228A, FANCI, FBXO5, FEN1, FOXM1, GDF9, GINS1,
GPR39, GTF2A1L, GTSE1, H1-1, H1-8, HASPIN, HEATR1, HIC2, HJURP, HMGB2, HMMR, HNRNPA1P8, HNRNPF, HPF1, HROB, HSF2BP, HSPD1, HYLS1, ILF2, INCENP, IPO8, IQGAP3, IWS1, JARID2, KDM1B,
KHDC3L, KIF11, KIF14, KIF15, KIF18A, KIF20A, KIF20B, KIF22, KIF23, KIF2C, KIF4A, KIFC1, KNSTRN, KPNA2, KPNA7, KPNB1, LMNB2, LYAR, MAD2L1, MCM10, MCM4, MELK, MICAL2, MIS18A, MKI67,
MKRN6P, MOS, MTMR3, MYBL2, NAA11, NCAPD2, NCAPD2P1, NCAPG, NCAPG2, NCAPH, NDC1, NDC80, NEK2, NEMP1, NLRP13, NLRP2, NLRP4, NLRP5, NLRP9, NSD2, NUF2, NUP205, NUP37, NUSAP1, OIP5,
OOEP, OOSP1, OOSP2, OR8G5, ORC1, OTX2, PA2G4, PABPN1L, PADI6, PAICS, PAIP1, PARPBP, PAXIP1, PBK, PCNA, PCP4L1, PDCL3, PDE8B, PIMREG, PLEK2, PLK1, POC1A, PPIA, PPRC1, PRC1,
PROSER1, PRR11, PSMD2, PSRC1, PTTG1, RACGAP1, RAD51AP1, RAN, RBBP7, RBM46, RBMX2, REC114, RFC3, RFWD3, RNF34, RP1-253B10.1, RP11-341D18.2, RP11-723O4.6, RP3-454G6.2, RRM2, RUMY1, RUMY2, RUMY3, RUMY4, SACK1D,
SAE1, SAPCD2, SASS6, SAXO1, SF3A3, SGO1, SGO2, SH2D4A, SHCBP1, SKA3, SKP2, SLC38A8, SMC4, SOHLH2, SPAG5, SPDL1, SPDYC, SRPK1, STIL, STIP1, SUPT20HL2, TACC3, TAF4B, TARS1, TCF19,
TCL1A, TDP1, TDRD1, TECTA, TENT4A, TFAP2D, TICRR, TLE6, TMEM252, TMPO, TOP2A, TOPAZ1, TPRXL, TPX2, TRIM77, TRIP13, TROAP, TRPC7, TTK, TUBA1B, TUBA1C, TUBB4B, TUBB7P, TUBB8, TUBB8B,
TUBB8P10, TUBB8P6, TUBB8P7, TUBB8P8, TUBB8P9, TUBBP5, TUBG1, TULP3, UBE2C, UBE2Q2, UBE2S, UBE2T, UNKL, VANGL1, WEE2, ZAR1, ZAR1L, ZNF215, ZNF840P, ZP1, ZP2, ZP3, ZP4, ZWINT
